Organism: Homo sapiens
Source: Harmonizome dataset PFOCR Pathway Figure Associations 2023
Set type: pathway

Genes (8):
- BTK (Bruton tyrosine kinase)
- FYN (FYN proto-oncogene, Src family tyrosine kinase)
- HCK (HCK proto-oncogene, Src family tyrosine kinase)
- LAT (linker for activation of T cells)
- LYN (LYN proto-oncogene, Src family tyrosine kinase)
- MTOR (mechanistic target of rapamycin kinase)
- PDK1 (pyruvate dehydrogenase kinase 1)
- SYK (spleen associated tyrosine kinase)

Gene set: PMC3190874__F1
Immunoglobulin E Receptor Signaling and Asthma. (Pathway Figure Optical Character Recognition, )
Study: PMC3190874
Link: https://pfocr.wikipathways.org/figures/PMC3190874__F1.html
